Organism: Sus scrofa
Source: Gene Ontology annotations
Aspect: biological process
Evidence codes: IBA biological aspect of ancestor; IEA electronic annotation; ISS sequence or structural similarity

Genes annotated directly (6):
- GUSB (glucuronidase beta): involved in, IBA; IEA
- HYAL1 (hyaluronidase 1): involved in, IBA; IEA; ISS
- HYAL2 (hyaluronidase 2): involved in, IBA; IEA
- HYAL3 (hyaluronidase 3): involved in, IEA; ISS; IBA
- HYAL4 (hyaluronidase 4): involved in, IBA
- TGFB1 (transforming growth factor beta 1): involved in, ISS; IEA

Genes annotated directly: involved in, IEA (7):
- CD44 (CD44 molecule)
- CEMIP (cell migration inducing hyaluronidase 1)
- CEMIP2 (cell migration inducing hyaluronidase 2)
- HEXA (hexosaminidase subunit alpha)
- HMMR
- LYVE1
- SLC9A1 (solute carrier family 9 member A1)

GO term: hyaluronan catabolic process
The chemical reactions and pathways resulting in the breakdown of hyaluronan, the naturally occurring anionic form of hyaluronic acid. Hyaluronan is a type of non-sulfated glycosaminoglycan composed of the repeating disaccharide unit beta(1,4)-D-glucuronic acid-beta(1,3)-N-acetyl-D-glucosamine.
Identifier: GO:0030214
Synonyms: hyaluronan breakdown; hyaluronan catabolism; hyaluronan degradation
Parent terms: is a glycosaminoglycan catabolic process; is a hyaluronan metabolic process
